Compound: PD231515
Species: Homo sapiens
Database: Probes & Drugs

Targets (4):
- KMT2A (lysine methyltransferase 2A): biochemical pActivity 4.4
- MAPT (microtubule associated protein tau): biochemical pActivity 5.1
- MEN1 (menin 1): biochemical pActivity 4.4
- RAB9A (RAB9A, member RAS oncogene family): biochemical pActivity 6.45
